# GAL11

Organism: Saccharomyces cerevisiae
Source: YeastEnrichr library PPI Hubs BioGRID 2018
Set type: interaction partners of the named gene

Genes (92):
ARP7, ARP9, CCL1, CCR4, CDC73, clpB, CSE2, DHH1, DSN1, ESC8, GAL4, GCN4, GCN5, HEK2, HOG1, HTA2, ISW1, KAP95, MED1, MED2, MED4, MED6, MED7, MED8, MIG1,
MMS22, MOT1, MPT5, MSN2, MSN5, NAB2, NFI1, NUT1, NUT2, PAF1, PDR1, PDR3, PGD1, PUF2, RCK1, RGR1, RNQ1, ROX3, RPB3, RPB8, RPB9, RPC10, RPC82, RPO21, RPO26,
SBP1, SIN4, SNF11, SNF2, SNF5, SNF6, SOH1, SPC24, SPT10, SPT15, SPT21, SPT8, SRB2, SRB4, SRB5, SRB6, SRB7, SREBF1, SRP1, SSB2, SSL1, SSN3, SUA7, SUS1, SWI5,
TAF12, TAF13, TAF14, TAF2, TAF4, TAF7, TAF9, TEL2, TFA1, TFA2, TFB1, TFG2, TOA2, TRA1, TUP1, TYE7, ULP2
